PFOCR Pathway Figure Associations 2023
Organism: Homo sapiens
Source: Harmonizome

PMC2856329__F9: CDC42, LTB, NFAT5, RAC1
  Brx-mediated osmotic stress-activated signaling system and its implications for the immune response (Pathway Figure Optical Character Recognition, )
PMC2896553__F6: ATM, MET, NRAS, PSCA, SPEN
  DISTINCT SPECTRUM OF COPY NUMBER ABERRATIONS IN PAEDIATRIC HIGH GRADE GLIOMAS (Pathway Figure Optical Character Recognition, )
PMC2735334__F1: AKT1, BAD, BCL2, BCR
  Carcinogenesis of Bcr-Abl in CML (Pathway Figure Optical Character Recognition, )
PMC1798432__F8: ATF2, IFNG, TLR4
  Mitochondria contribute to LPS-induced MAPK activation via uncoupling protein UCP2 in macrophages (Pathway Figure Optical Character Recognition, )
PMC3016890__F1: ATF2, CDC42, MAX, MEF2C, MX2, STAT1
  The p38MAPKsignalling pathway (Pathway Figure Optical Character Recognition, )
PMC2867239__F2: GLI2, GLI3, SHH
  The Primary Cilium as a Hedgehog Signal Transduction Machine (Pathway Figure Optical Character Recognition, )
PMC2171731__F9: CDC42, EGF, NCK1
  Invadopodium formation (Pathway Figure Optical Character Recognition, )
PMC2195651__F1: FADD, FAS, HRAS
  Fas (death receptor) signaling pathway and its inhibition (Pathway Figure Optical Character Recognition, )
PMC3113807__F5: AKT1, AKT2, PCM1, PDK1, SGK1
  The Interplay between Protein L-Isoaspartyl Methyltransferase Activity and Insulin-Like Signaling to Extend Lifespan in Caenorhabditis elegans (Pathway Figure Optical Character Recognition, )
PMC3193406__F2: CUL1, RBX1, REL, RHD, SKP1
  Positive and negative domains regulating p100 processing (Pathway Figure Optical Character Recognition, )
PMC1805736__F6: CYP11A1, CYP11B1, CYP11B2, CYP17A1
  Pathways for synthesis of adrenal steroids (Pathway Figure Optical Character Recognition, )
PMC2808058__F1: ADAM10, BMP7, HES2, HEY1, NOTCH1, PSEN1
  Schematic of the Notch pathway (Pathway Figure Optical Character Recognition, )
PMC2877983__F4: HPR, PDHB, RPE, TKT
  Schematic illustration of phosphorylation events in central metabolic pathways (Pathway Figure Optical Character Recognition, )
PMC1083933__F2: BUB1, CDK1, MOS, MYT1
  Cell cycle trials in Salamanca (Pathway Figure Optical Character Recognition, )
PMC2652310__F1: MDH1, MDH2, PDC
  Anaerobic metabolic pathways in C (Pathway Figure Optical Character Recognition, )
PMC3004747__F1: EGF, FUT8, LRP1, POFUT1, POFUT2, TGFB1
  Fucose is on the TRAIL of colon cancer (Pathway Figure Optical Character Recognition, )
PMC2921023__F7: GAB2, MTOR, SRC
  Effective targeting of STAT5-mediated survival in myeloproliferative neoplasms using ABT-737 combined with rapamycin (Pathway Figure Optical Character Recognition, )
PMC1896000__F3: BAP1, MYB, SNRK, SRC, TSG101, VPS28
  Diagram of common stress response pathway genes (Pathway Figure Optical Character Recognition, )
PMC2581748__F2: MTOR, NF1, PTEN, RHEB
  Activation of the mammalian target of rapamycin (mTOR) pathway can result from numerous glioma-associated genetic changes (Pathway Figure Optical Character Recognition, )
PMC2672430__F2: BNIP3, EPO, IGF2, VHL
  Prodeath or Prosurvival: Two Facets of Hypoxia Inducible Factor-1 in Perinatal Brain Injury (Pathway Figure Optical Character Recognition, )
PMC2760938__F13: EGFR, HBEGF, LPA, LYN
  Regulation of Lysophosphatidic Acid-induced Epidermal Growth Factor Receptor Transactivation and Interleukin-8 Secretion in Human Bronchial Epithelial Cells by Protein Kinase CD, Lyn Kinase, and Matrix Metalloproteinases (Pathway Figure Optical Character Recognition, )
PMC3110863__F4: BDNF, GAB1, GRB2, MECP2
  Regulation of MeCP2 expression by Bdnf (Pathway Figure Optical Character Recognition, )
PMC2993794__F1: ENDOG, HTRA2, TH
  Stimuli and factors involved in yeast chronological aging (Pathway Figure Optical Character Recognition, )
PMC3177269__F4: NIN, NUP133, NUP85
  Proposed model for a common symbiotic signaling pathway between actinorhizal plants and legumes (Pathway Figure Optical Character Recognition, )
PMC2698936__F2: GRB2, IGF1R, SRC
  Integrins in Lens Development and Disease (Pathway Figure Optical Character Recognition, )
PMC2704469__F8: APC, OLIG1, OLIG2, PDGFRA, TCF4
  Scheme indicating expression of Tcf4 proteins and effects of Wnt-Beta-catenin signaling to inhibit the transition from premyelinating to mature oligodendrocyte (Pathway Figure Optical Character Recognition, )
PMC2864453__F1: CD14, CD40, RELB, TLR4, TRAF6
  Nuclear factorKB (NFKB) can be activated by a multitude of different stimuli, like TNFA, LPS and CD40L (Pathway Figure Optical Character Recognition, )
PMC2922475__F1: ADA, ADO, AR
  CD73: A novel target for cancer immunotherapy (Pathway Figure Optical Character Recognition, )
PMC2841329__F1: ATM, MDM2, RAD50
  Model for the role of ΔNp73B in the DDR (Pathway Figure Optical Character Recognition, )
PMC2729932__F2: GATA2, GATA4, ISL1, NKX2-5
  ES-EB system has made possible the identification of multipotent progenitors for both hemato-vascular and cardio-vascular derivatives (Pathway Figure Optical Character Recognition, )
